Organism: Homo sapiens
Source: DisGeNET, all sources
Class: Disease or Syndrome

Score below 0.1, mostly text-mined (9):
- APOB (apolipoprotein B)
- CD47 (CD47 molecule)
- CRP (C-reactive protein)
- ESRRG (estrogen related receptor gamma)
- IL6 (interleukin 6)
- LPL (lipoprotein lipase)
- PC (pyruvate carboxylase)
- PROS1 (protein S)
- MIA3 (MIA SH3 domain ER export factor 3)

Disease: Hyperfibrinogenemia
UMLS: C0919890
